GO term: zymogen granule
Species: Bos taurus
Database: Gene Ontology annotations
Description: A membrane-bounded, cytoplasmic secretory granule found in enzyme-secreting cells and visible by light microscopy. Contain zymogen, an inactive enzyme precursor, often of a digestive enzyme.
Identifier: GO:0042588
Parent terms: is a secretory granule
Child terms with annotated genes: zymogen granule membrane (8)
Aspect: cellular component
Evidence codes: IEA electronic annotation

Genes annotated directly (2):
- A0AAA9SGM6: located in, IEA
- DNASE1 (deoxyribonuclease 1): located in, IEA

Further genes annotated to more specific terms (8):
ANXA4, STXBP2, PNLIPRP2, STX3, TMED10, VAMP8, SLC30A2, SYCN
